hydrolase activity, acting on acid anhydrides
Nakaseomyces glabratus CBS 138, Gene Ontology annotations

Catalysis of the hydrolysis of any acid anhydride.

Identifier: GO:0016817
Parent terms: is a hydrolase activity
Child terms with annotated genes: hydrolase activity, acting on acid anhydrides, in phosphorus-containing anhydrides (139)
Aspect: molecular function
Evidence codes: IEA electronic annotation

Genes annotated directly (2):
- CAGL0I04224g: enables, IEA
- SUV3 (ATP-dependent RNA helicase SUV3): enables, IEA

Further genes annotated to more specific terms (139):
CAGL0G08085g CAGL0F05269g ATM1 CAGL0M09559g CAGL0F02079g CAGL0E02607g CAGL0K02431g CAGL0I07645g CAGL0M06765g CAGL0L01243g CAGL0I04884g CAGL0M01408g CAGL0D03674g CAGL0L03652g DMC1 CAGL0D06292g CAGL0M11308g TEF1 CAGL0K10846g CCC2 CAGL0E05874g YOR1 CAGL0A03432g CAGL0K09438g CAGL0F00429g
CAGL0H09526g CAGL0I08195g PMU3 CAGL0I07029g CAGL0D04268g CAGL0K03971g PXA2 CAGL0L09581g ENA1 CAGL0I04312g CAGL0E03355g CAGL0A02992g CAGL0L00715g CAGL0I03762g PEX1 CAGL0M01980g CAGL0H09746g CAGL0J00715g CAGL0E06292g CAGL0L08844g CAGL0A01133g CAGL0L08602g CAGL0D02838g CAGL0B04345g CAGL0G04367g
AUS1 CAGL0J01870g GEM1 ADP1 CAGL0M07447g CAGL0G08041g CAGL0F01529g CAGL0I02882g CAGL0K03113g CAGL0J02728g CAGL0A00517g CAGL0H04477g CAGL0J06424g CAGL0J05412g CAGL0I00858g CAGL0M12122g CAGL0M02189g CAGL0K08910g CCT8 CAGL0M07546g CAGL0K12474g CAGL0G06270g CAGL0L04004g CAGL0G05764g CAGL0G04147g
CAGL0L11198g CAGL0C03113g CAGL0D03454g CAGL0G08272g PMA1 SUP35 CAGL0I08327g CAGL0L02673g PDH1 CAGL0H05071g CAGL0L04422g YBT1 CAGL0I05544g CAGL0M05423g CAGL0E06490g CAGL0I02332g CAGL0K05093g CAGL0M03817g CAGL0G07689g VIP1 CAGL0L08272g CAGL0C03135g CAGL0E03982g CAGL0E04642g CAGL0A02750g
CAGL0D01738g CAGL0E04114g CAGL0K07986g CAGL0L11924g YCF1 CAGL0F00451g CAGL0L11946g CAGL0G06908g CAGL0K08294g CAGL0K04983g CAGL0J04422g CAGL0K05511g ROA1 CAGL0L04598g SNQ2 CAGL0G05093g CAGL0K00429g CAGL0H05357g CAGL0F05643g CAGL0I09306g PDR12 PEX6 STE6 PXA1 CAGL0L11814g
CDR1 CAGL0K09526g CAGL0K07832g CAGL0H01001g CAGL0F00539g CAGL0F07887g CAGL0A03498g CAGL0L01419g CAGL0C01925g CAGL0H01265g CAGL0K08932g CAGL0K10472g IPP1 MDL1
